# multiple myeloma cell

Organism: Homo sapiens
Source: Harmonizome dataset TISSUES Text-mining Tissue Protein Expression Evidence Scores
Set type: tissue
Association: protein-tissue associations from automated text-mining of biomedical literature
Measurement: association by text-mining

A malignant proliferation of plasma cells in bone marrow causing numerous tumors and characterized by the presence of abnormal proteins in the blood. (BRENDA Tissue and Enzyme Source Ontology, BTO_0002101)

Genes (491):
STAT3, IL6, BCL2L1, BIRC5, AKT1, CASP3, BST2, MTOR, DEPTOR, DIABLO, XBP1, IL6R, INA, CASP9, ANXA5, FGFR3, TTI1, TELO2, CCND1, CD38, XIAP, IGF1, GPRC5D, BCL2L11, SDC1,
HS2ST1, HSP90AA1, FBXO9, TNFSF10, CHEK1, JAK2, IRF4, KDM4B, CASP8, BAX, PARP1, ANXA2R, ANKHD1, BIRC2, MIR21, NFKBIA, MCL1, EIF4EBP1, BUD23, CSGALNACT2, PTPN6, TP53, B4GALT7, CARD14, TNFSF13B,
PTPN11, IGF1R, NSD2, RPS6KB1, DNAJB4, CCND2, CD40, DAZAP2, VEGFA, PRDM1, SULF2, CDC37, KLRK1, JUN, CTRL, JAK1, TRAF1, USP8, TEX14, HS3ST2, PSMC1, HDAC9, CRBN, TNFRSF17, MAF,
CD226, ZNF521, CDK19, NCAM1, CDK9, PTK2B, HSPA6, MYEOV, MAPK3, LGTN, TLR1, CIITA, NOP2, RYBP, TNFRSF10B, GPR37, CSGALNACT1, SRC, MUC1, BCL9, NR3C1, JAG2, CD9, HNRNPA1, TIGAR,
JAG1, BCL2, HDAC6, RELA, GNGT1, BCL7C, PTEN, HSPA1L, BECN1, SRGN, CDK4, ENDOG, CXCL12, CHST11, ITGA4, SH3GL1, NEIL1, CCND3, USP7, SIVA1, TRAF6, BIK, CD34, PSMD10, FLT1,
H2AX, TNK2, NOTCH1, WNT3A, XPO1, CASP2, MICA, DLC1, HSP90AB1, RPSA, TMEM51, RAB25, ITGA5, BIRC3, HSPH1, PTPRD, CD40LG, PTPN12, CKAP5, PPP1R15A, FN1, DDIT3, CDK1, IKBKB, CUL4A,
PIK3R2, MMP9, CCL3, TRAF4, CD19, FAS, BMI1, TNFRSF11B, IKZF3, STAT1, TRAF3, TNF, CCNG2, EIF2AK3, ICAM1, GAB2, BTBD2, PPARG, HSP90B1, CCNH, PTPN3, STAT5B, MAGEA3, EXT2, MYO1G,
MSX1, IKZF1, CDK6, RFC1, KLF9, INSR, IFNA1, PROK1, NFKB2, SPIB, CDK2, HLA-A, DNAJA1, CDKN2A, SULF1, POU2AF1, AAK1, USHBP1, INS, CNTN5, GHR, WSB2, GPR135, ZNF287, MCC,
PIMREG, TUBBP5, KREMEN1, IDE, TUBBP1, TXNIP, PTAFR, RPL9, TACR1, FCMR, ZFYVE16, UBA6, UBE3C, NCCRP1, TAC1, LPO, XAF1, FASLG, IFNAR2, IGHV4-34, COL21A1, GALNT2, PAX5, HRAS, ABCG2,
SSX4B, SSX4, SKA1, CCNB1, PRL, TYK2, MAP1LC3B, CCR4, NUP155, TLR9, CMTM5, KCNRG, ABCB1, GALNT1, UBE2D3, PSMA5, CDC25A, FANCD2, IL12RB2, TNFSF11, SPA17, IL9R, MAGEC1, CD82, NOG,
NBEA, PRKCB, BDNF, IGF2, CD44, CSF2, IGBP1, PTMS, HIRA, HLA-DRB4, GH2, IFNAR1, TOGARAM1, TGM6, DNMT3A, COBL, IGH, TXNRD1, CD320, CIAPIN1, SLAMF6, MAP3K20, CD81, SCYL1, P2RX7,
FDFT1, KLRC2, TACR2, CRKL, CD79A, TANK, CD99, DKK1, RRAD, TNFRSF10C, IL2RG, IQGAP1, GRIN3B, FDPS, LILRB1, MBOAT2, MIRLET7B, NLE1, CXCL16, MAPK8, GLRX2, C1orf35, PSMB5, PDIA6, TNFAIP8,
PTK7, SSX1, APAF1, CES2, ULBP2, CFLAR, ITGAL, FGR, GH1, CD1D, H3-7, CXCR4, H3-3B, H3-3A, FCER2, CSF2RA, CDKN1A, PIM2, EZH2, CTRC, CILK1, MYC, TNFRSF10A, IGLV2-14, IRS1,
ACTB, MMP2, ACTG1, GADD45A, IGLL5, DNMT1, HDAC8, CASP7, IGHV1-2, LGALS1, PCLAF, CCL5, B4GALNT1, CD74, KIF11, ACVR1, CYP2C19, FADD, ACVR2A, KRT6A, TP63, PDCD5, MAPRE2, CDKN2C, UBD,
ITGAD, TMEM11, VPS11, CCR5, BANF1, TRAP1, UBA1, RHOD, TPPP, PIAS3, CSAG2, CSAG3, RASSF1, RPL32, ANXA2, TOP3A, GPR55, AHR, TLR3, LAMC1, NRAS, HRK, ZNF224, SCGB1D1, CENPE,
IL6ST, COG1, GRB2, THRA, CCNE2, DUSP5, CASP6, ADAMTS2, AGPAT2, TLR8, RNASE3, CFH, PSMB10, RNASEH2A, CYCS, XPO5, SNHG12, BAG2, PRMT1, WWOX, MGMT, IL2, MAFB, TXN2, MYCN,
UBE2D2, SFRP1, GRM8, SERPINB6, NUAK1, IL1A, STX3, PRAME, KRAS, ASPM, CD47, TNFAIP3, DDB1, VDR, ATG5, AFF1, PSMC6, RHOA, GRIA4, TSKU, KDM1A, GLIS2, NPTN, LALBA, CHD4,
STAT2, CDC25C, IGKV3-20, KITLG, VEGFC, LYN, VCAM1, DEFB1, ID1, ATF4, CBL, BMP6, HDAC1, SUV39H1, ICAM3, SMYD3, CCL11, YES1, PRLR, RAPGEF1, LRP5, WNT3, PTPN13, ATF3, PI3,
ATR, STX4, ETS2, DNTT, HNRNPK, KLRD1, RASD1, CEBPE, TMEM132D, GADD45G, KLRC1, ID4, RRAS, AK6, BMP2, HLA-C, LGALS7, EIF2S1, MYBL2, PAX2, OCM2, IFNA21, CDC7, PINX1, B2M,
OCM, STX1A, ITGB7, SLC38A2, ORAI3, RNGTT, E2F4, EIF5A, CD22, IL4, TLR5, C19orf48P, PRDX3, TMPO, IFNA17, IFNGR1
